# centromeric DNA binding

Organism: Xenopus laevis
Source: Gene Ontology annotations
Aspect: molecular function
Evidence codes: IEA electronic annotation

Binding to a centromere, a region of chromosome where the spindle fibers attach during mitosis and meiosis.

Genes annotated directly (1):
- cenpc.L (centromere protein C L homeolog): enables, IEA

Identifier: GO:0019237
Synonyms: centromere binding
Parent terms: is a sequence-specific double-stranded DNA binding
